# Convulsions

Organism: Homo sapiens
Source: Harmonizome dataset DisGeNET Gene-Disease Associations
Set type: disease
Association: gene-disease associations curated from genetic association studies
Measurement: genetic association by data aggregation from genome-wide association and other genetic association studies

Genes (20):
- ACP1 (acid phosphatase 1)
- ALDH7A1 (aldehyde dehydrogenase 7 family member A1)
- CLCN6 (Cl-/H+ antiporter 6)
- HP (haptoglobin)
- IL33 (interleukin 33)
- KAT5 (lysine acetyltransferase 5)
- KCNQ2 (potassium voltage-gated channel subfamily Q member 2)
- KCNQ3 (potassium voltage-gated channel subfamily Q member 3)
- KCNQ5 (potassium voltage-gated channel subfamily Q member 5)
- P2RX7 (purinergic receptor P2X 7)
- PLA2G4A (phospholipase A2 group IVA)
- SCN1A (sodium voltage-gated channel alpha subunit 1)
- SCN2A (sodium voltage-gated channel alpha subunit 2)
- SCN3A (sodium voltage-gated channel alpha subunit 3)
- SLC12A2 (solute carrier family 12 member 2)
- SLC12A5 (solute carrier family 12 member 5)
- SLC13A5 (solute carrier family 13 member 5)
- SLC30A3 (solute carrier family 30 member 3)
- STXBP1 (syntaxin binding protein 1)
- SUOX (sulfite oxidase)

Link: https://www.disgenet.org/browser/0/1/0/C0751494
